GO term: renal tubular secretion
Species: Homo sapiens
Database: Gene Ontology annotations
Description: The elimination of substances from peritubular capillaries (or surrounding hemolymph in invertebrates) into the renal tubules to be incorporated subsequently into the urine. Substances that are secreted include organic anions, ammonia, potassium and drugs.
Identifier: GO:0097254
Parent terms: is a renal system process; is a excretion
Child terms with annotated genes: renal sodium excretion (1); renal potassium excretion (1); renal phosphate excretion (3); renal urate salt excretion (2)
Aspect: biological process
Evidence codes: IEA electronic annotation; IMP mutant phenotype; NAS non-traceable author statement

Genes annotated directly (3):
- ATP6V1B1 (ATPase H+ transporting V1 subunit B1): involved in, IMP PMID:12414817
- ATP6V0A4 (ATPase H+ transporting V0 subunit a4): involved in, IMP PMID:12414817
- SLC22A6 (solute carrier family 22 member 6): involved in, NAS PMID:10049739; IMP (occurs in proximal tubule) PMID:22169006; NAS PMID:9887087; IEA

Further genes annotated to more specific terms (7):
- ABCG2 (ATP binding cassette subfamily G member 2 (JR blood group))
- CLN3 (CLN3 lysosomal/endosomal transmembrane protein, battenin)
- EDNRB (endothelin receptor type B)
- GNAS (GNAS complex locus)
- PTH (parathyroid hormone)
- PTH1R (parathyroid hormone 1 receptor)
- SLC22A12 (solute carrier family 22 member 12)
